cytokine receptor activity
Gallus gallus, Gene Ontology annotations

Combining with a cytokine and transmitting the signal from one side of the membrane to the other to initiate a change in cell activity.

Identifier: GO:0004896
Parent terms: is a transmembrane signaling receptor activity; is a immune receptor activity
Child terms with annotated genes: interleukin-33 receptor activity (2); ciliary neurotrophic factor receptor activity (4); growth hormone receptor activity (1); interferon receptor activity (1); interleukin-1 receptor activity (7); interleukin-2 receptor activity (2); interleukin-4 receptor activity (1); interleukin-5 receptor activity (1); interleukin-6 receptor activity (2); interleukin-9 receptor activity (1); interleukin-10 receptor activity (1); interleukin-11 receptor activity (4); oncostatin-M receptor activity (3); prolactin receptor activity (1); chemokine receptor activity (20); glial cell-derived neurotrophic factor receptor activity (4); interleukin-17 receptor activity (5); leptin receptor activity (1); thrombopoietin receptor activity (1); interleukin-18 receptor activity (2); interleukin-15 receptor activity (2); interleukin-22 receptor activity (2)
Aspect: molecular function
Evidence codes: IBA biological aspect of ancestor; IEA electronic annotation

Genes annotated directly (1):
- CD44 (CD44 molecule): contributes to, IBA

Genes annotated directly: enables, IEA (13):
CNTFR, CRLF2, FZD4, GHR, IL11RA, IL12B, IL12B2, IL2RB, IL4R, IL6R, IL7R, IL9R, PRLR

Genes annotated directly: enables, IBA (14):
- IL21R (interleukin 21 receptor)
- LOC422177 (interferon lambda receptor 1-like)
- CSF2RB (colony stimulating factor 2 receptor beta common subunit)
- LOC418667 (granulocyte-macrophage colony-stimulating factor receptor subunit alpha-like)
- IL10RA (interleukin 10 receptor subunit alpha)
- IL22RA2 (interleukin 22 receptor subunit alpha 2)
- IFNLR1 (interferon lambda receptor 1)
- IFNGR2 (interferon gamma receptor 2 (interferon gamma transducer 1))
- IL20RA (interleukin 20 receptor subunit alpha)
- MPL (MPL proto-oncogene, thrombopoietin receptor)
- IFNAR2 (interferon alpha and beta receptor subunit 2)
- CRCBL (cytokine receptor common subunit beta-like)
- LOC101749460 (interleukin-31 receptor subunit alpha-like)
- F3 (coagulation factor III, tissue factor)

Genes annotated directly: enables, IBA; IEA (4):
CD74, IL20RB, IL22RA1, IL31RA

Genes annotated directly: enables, IEA; IBA (12):
- LIFR (LIF receptor subunit alpha)
- OSMR (oncostatin M receptor)
- IL5RA (interleukin 5 receptor subunit alpha)
- CSF2RA (colony stimulating factor 2 receptor alpha subunit)
- IL13RA1 (interleukin 13 receptor subunit alpha 1)
- CSF3R (colony stimulating factor 3 receptor)
- IL2RG (interleukin 2 receptor subunit gamma)
- LEPR (leptin receptor)
- IFNGR1 (interferon gamma receptor 1)
- IL23R (interleukin 23 receptor)
- IL6ST (interleukin 6 signal transducer)
- A0A8V0ZVG0

Further genes annotated to more specific terms (39):
IL17RD A0A8V1AJP1 GFRA1 A0A8V0YGL6 GPR75 IL2RA CXCR5 CCR9 GFRA4 CCR4 CCR8 IL10RB IL1RL2 CCR5 A0A8V0XVY8 IFNAR1 E1BVU0 IL17RC CXCR4 IL17RA IL1R2 ACKR4 CCR6 ACKR3 CCR7
IL18RAP XCR1 IL18R1 GFRA2 CCR2 CX3CR1 IL33R CCR8L IL17REL IL1R1 CXCRL A0A8V0ZI85 IL1RAP A0A8V1A8S3
